Organism: Homo sapiens
Source: GenCC gene-disease validity submissions

Genes (1):
- CD46 (CD46 molecule): definitive (semidominant, Ambry Genetics); strong (autosomal dominant, Labcorp Genetics (formerly Invitae)) PMID:14566051 PMID:14615110; strong (autosomal recessive, Labcorp Genetics (formerly Invitae)) PMID:14566051 PMID:16621965; strong (autosomal dominant, Laboratory for Molecular Medicine)

Disease: atypical hemolytic-uremic syndrome with MCP/CD46 anomaly
Identifier: MONDO:0013040
